Relations of Homo sapiens NAAA in curated interaction databases, through Pathway Commons

NAAA interacts with ACAD10 (BioGRID) [PMID 33961781]; ADAM10 (BioGRID) [PMID 33961781]; ADGRG6 (BioGRID) [PMID 33961781]; ALPP (BioGRID) [PMID 33961781]; ANTXR1 (BioGRID) [PMID 33961781]; APP (BioGRID) [PMID 21832049]; ARSA (BioGRID) [PMID 33961781]; ARSB (IntAct/BioGRID) [PMID 26186194, 28514442, 33961781]; ARSK (IntAct/BioGRID) [PMID 26186194, 28514442, 33961781]; ART5 (BioGRID) [PMID 33961781]; ATP1A3 (BioGRID) [PMID 33961781]; ATP2C1 (BioGRID) [PMID 33961781]; BDH1 (BioGRID) [PMID 33961781]; BMP7 (IntAct/BioGRID) [PMID 26186194, 28514442, 33961781]; BTNL2 (BioGRID) [PMID 33961781]; C1QB (BioGRID) [PMID 33961781]; C1orf54 (BioGRID) [PMID 33961781]; CCDC47 (BioGRID) [PMID 33961781]; CDIPT (BioGRID) [PMID 33961781]; CDS2 (BioGRID) [PMID 33961781]; CEMIP2 (IntAct/BioGRID) [PMID 26186194, 28514442, 33961781]; CERCAM (BioGRID) [PMID 33961781]; CHCHD6 (BioGRID) [PMID 33961781]; CHPF2 (BioGRID) [PMID 33961781]; CHST12 (BioGRID) [PMID 26186194].
NAAA interacts with CLN5 (BioGRID) [PMID 26186194]; CNTNAP3 (IntAct/BioGRID) [PMID 26186194, 28514442, 33961781]; CNTNAP3B (BioGRID) [PMID 33961781]; COQ8A (BioGRID) [PMID 33961781]; COX20 (BioGRID) [PMID 33961781]; CRISP2 (BioGRID) [PMID 33961781]; CRLF1 (BioGRID) [PMID 33961781]; CTNNA2 (BioGRID) [PMID 33961781]; CTPS2 (BioGRID) [PMID 33961781]; CYB5R1 (IntAct/BioGRID) [PMID 26186194, 28514442, 33961781]; DCBLD2 (IntAct/BioGRID) [PMID 26186194, 28514442, 33961781]; DGCR2 (BioGRID) [PMID 33961781]; DHRS7B (BioGRID) [PMID 33961781]; DKC1 (BioGRID) [PMID 33961781]; DNAJB12 (BioGRID) [PMID 33961781]; DTYMK (BioGRID) [PMID 33961781]; EARS2 (BioGRID) [PMID 33961781]; EDEM1 (IntAct/BioGRID) [PMID 26186194, 28514442, 33961781]; EDEM2 (IntAct/BioGRID) [PMID 26186194, 28514442]; EDN3 (BioGRID) [PMID 33961781]; ENPP7 (BioGRID) [PMID 33961781]; ENTPD6 (BioGRID) [PMID 26186194, 33961781]; ERF (IntAct/BioGRID) [PMID 26186194, 28514442, 33961781]; ERLEC1 (BioGRID) [PMID 33961781]; ETV3 (BioGRID) [PMID 33961781].
NAAA interacts with EXT1 (IntAct/BioGRID) [PMID 26186194, 28514442, 33961781]; FAM210A (BioGRID) [PMID 33961781]; FAM8A1 (BioGRID) [PMID 33961781]; FASTKD1 (BioGRID) [PMID 33961781]; FBXO2 (BioGRID) [PMID 33961781]; FBXO6 (BioGRID) [PMID 22268729]; FIBIN (BioGRID) [PMID 33961781]; FOXRED2 (BioGRID) [PMID 33961781]; FUT11 (IntAct/BioGRID) [PMID 26186194, 28514442, 33961781]; GALNS (IntAct/BioGRID) [PMID 26186194, 28514442, 33961781]; GALNT12 (BioGRID) [PMID 33961781]; GCDH (BioGRID) [PMID 33961781]; GGH (BioGRID) [PMID 33961781]; GGT7 (BioGRID) [PMID 33961781]; GLB1L2 (BioGRID) [PMID 26186194]; GPR107 (BioGRID) [PMID 33961781]; HAX1 (BioGRID) [PMID 33961781]; HLA-C (BioGRID) [PMID 33961781]; HLA-DQB1 (BioGRID) [PMID 33961781]; HLA-F (BioGRID) [PMID 33961781]; HSPA12A (BioGRID) [PMID 33961781]; HSPA5 (BioGRID) [PMID 33961781]; ICAM1 (BioGRID) [PMID 33961781]; ICMT (BioGRID) [PMID 33961781]; IDS (BioGRID) [PMID 33961781].
NAAA interacts with IDUA (BioGRID) [PMID 33961781]; IGF2R (BioGRID) [PMID 33961781]; IL5RA (BioGRID) [PMID 33961781]; IQSEC1 (BioGRID) [PMID 33961781]; IRAK1 (BioGRID) [PMID 33961781]; ITGA2 (BioGRID) [PMID 33961781]; ITGA4 (IntAct/BioGRID) [PMID 26186194, 28514442, 33961781]; ITGA7 (BioGRID) [PMID 33961781]; ITGAV (IntAct/BioGRID) [PMID 28514442, 33961781]; ITGB4 (BioGRID) [PMID 33961781]; KANK2 (BioGRID) [PMID 33961781]; KDELR2 (BioGRID) [PMID 33961781]; KIRREL1 (BioGRID) [PMID 33961781]; KLK15 (BioGRID) [PMID 33961781]; L2HGDH (BioGRID) [PMID 33961781]; LIPG (BioGRID) [PMID 33961781]; LMAN2L (BioGRID) [PMID 33961781]; LRFN3 (BioGRID) [PMID 33961781]; LY86 (BioGRID) [PMID 33961781]; LYZL1 (BioGRID) [PMID 33961781]; MAN1B1 (BioGRID) [PMID 33961781]; MAN2A1 (BioGRID) [PMID 26186194]; MAN2A2 (BioGRID) [PMID 33961781]; MAN2B2 (IntAct/BioGRID) [PMID 26186194, 28514442, 33961781]; MANEAL (IntAct/BioGRID) [PMID 26186194, 28514442, 33961781].
NAAA interacts with MBTPS1 (BioGRID) [PMID 33961781]; MFAP4 (BioGRID) [PMID 33961781]; MFGE8 (BioGRID) [PMID 33961781]; MGST3 (BioGRID) [PMID 33961781]; MISP (BioGRID) [PMID 33961781]; MPDU1 (BioGRID) [PMID 33961781]; MRPS11 (BioGRID) [PMID 33961781]; MST1R (BioGRID) [PMID 33961781]; NAGA (BioGRID) [PMID 33961781]; NAGLU (IntAct/BioGRID) [PMID 26186194, 28514442, 33961781]; NDST1 (IntAct/BioGRID) [PMID 26186194, 28514442, 33961781]; NFXL1 (BioGRID) [PMID 33961781]; NHLRC3 (BioGRID) [PMID 26186194]; NLGN2 (BioGRID) [PMID 33961781]; NOMO1 (BioGRID) [PMID 33961781]; NRP2 (IntAct/BioGRID) [PMID 26186194, 28514442, 33961781]; NUBPL (BioGRID) [PMID 33961781]; NXPH4 (BioGRID) [PMID 26186194, 33961781]; OAF (IntAct/BioGRID) [PMID 26186194, 28514442, 33961781]; OCIAD2 (BioGRID) [PMID 33961781]; OS9 (IntAct/BioGRID) [PMID 26186194, 28514442, 33961781]; P3H4 (BioGRID) [PMID 26186194]; PC (BioGRID) [PMID 33961781]; PCDHB3 (BioGRID) [PMID 33961781]; PCSK5 (IntAct/BioGRID) [PMID 26186194, 28514442, 33961781].
NAAA interacts with PI15 (BioGRID) [PMID 33961781]; PKP2 (BioGRID) [PMID 33961781]; PLAUR (BioGRID) [PMID 33961781]; PLTP (IntAct/BioGRID) [PMID 26186194, 28514442]; POGLUT1 (IntAct/BioGRID) [PMID 26186194, 28514442, 33961781]; POGLUT2 (BioGRID) [PMID 33961781]; POGLUT3 (BioGRID) [PMID 33961781]; POLD3 (BioGRID) [PMID 33961781]; POMGNT1 (BioGRID) [PMID 33961781]; POMK (BioGRID) [PMID 33961781]; POTEE (BioGRID) [PMID 33961781]; POTEF (BioGRID) [PMID 33961781]; PPOX (BioGRID) [PMID 33961781]; PREB (BioGRID) [PMID 33961781]; PRG2 (BioGRID) [PMID 33961781]; PROS1 (BioGRID) [PMID 33961781]; PSCA (BioGRID) [PMID 33961781]; PSEN1 (BioGRID) [PMID 33961781]; RARS2 (BioGRID) [PMID 33961781]; RD3 (BioGRID) [PMID 33961781]; RLIM (BioGRID) [PMID 33961781]; RLN1 (BioGRID) [PMID 33961781]; RMDN3 (BioGRID) [PMID 33961781]; RUNX1 (BioGRID) [PMID 33961781]; RUSF1 (BioGRID) [PMID 33961781].
NAAA interacts with SAMHD1 (BioGRID) [PMID 33961781]; SAMM50 (BioGRID) [PMID 33961781]; SCARB1 (BioGRID) [PMID 26186194]; SCGB2A2 (BioGRID) [PMID 33961781]; SDF2L1 (BioGRID) [PMID 33961781]; SEC23IP (IntAct/BioGRID) [PMID 28514442]; SEC24D (BioGRID) [PMID 26186194]; SEL1L (BioGRID) [PMID 33961781]; SEMA3B (BioGRID) [PMID 33961781]; SFXN2 (BioGRID) [PMID 33961781]; SFXN3 (BioGRID) [PMID 33961781]; SFXN4 (BioGRID) [PMID 33961781]; SGSH (BioGRID) [PMID 26186194, 33961781]; SIAE (IntAct/BioGRID) [PMID 26186194, 28514442]; SIL1 (BioGRID) [PMID 33961781]; SLC25A10 (BioGRID) [PMID 33961781]; SLC25A12 (BioGRID) [PMID 33961781]; SLC25A15 (BioGRID) [PMID 33961781]; SLC25A19 (BioGRID) [PMID 33961781]; SLC25A25 (BioGRID) [PMID 33961781]; SLC25A29 (BioGRID) [PMID 33961781]; SLC25A3 (BioGRID) [PMID 33961781]; SLC25A4 (BioGRID) [PMID 33961781]; SLC25A40 (BioGRID) [PMID 33961781]; SLC25A6 (BioGRID) [PMID 33961781].
NAAA interacts with SLC33A1 (BioGRID) [PMID 33961781]; SLC35E1 (BioGRID) [PMID 33961781]; SLC38A10 (BioGRID) [PMID 26186194, 33961781]; SLC7A11 (BioGRID) [PMID 33961781]; SMG8 (BioGRID) [PMID 26186194]; SPG7 (BioGRID) [PMID 33961781]; SPINT1 (BioGRID) [PMID 33961781]; SQOR (BioGRID) [PMID 33961781]; ST3GAL4 (BioGRID) [PMID 33961781]; STK11IP (BioGRID) [PMID 33961781]; STX17 (BioGRID) [PMID 33961781]; SULF2 (IntAct/BioGRID) [PMID 26186194, 28514442]; SUMF1 (BioGRID) [PMID 33961781]; SUSD2 (BioGRID) [PMID 33961781]; SYVN1 (IntAct/BioGRID) [PMID 26186194, 28514442, 33961781]; TAF6L (BioGRID) [PMID 33961781]; TAFAZZIN (BioGRID) [PMID 33961781]; TCF7L2 (BioGRID) [PMID 33961781]; TCP11L1 (BioGRID) [PMID 33961781]; TCTN1 (IntAct/BioGRID) [PMID 28514442]; TCTN2 (BioGRID) [PMID 26186194]; TGOLN2 (BioGRID) [PMID 35696571]; TIMMDC1 (BioGRID) [PMID 33961781]; TMCO1 (BioGRID) [PMID 33961781]; TMEM132A (IntAct/BioGRID) [PMID 26186194, 28514442, 33961781].
NAAA interacts with TMEM209 (BioGRID) [PMID 33961781]; TMEM263 (BioGRID) [PMID 33961781]; TMEM87A (BioGRID) [PMID 33961781]; TTC17 (IntAct/BioGRID) [PMID 26186194, 28514442]; TUBA1A (BioGRID) [PMID 26186194, 33961781]; TUBA1C (BioGRID) [PMID 33961781]; TUBA4A (IntAct/BioGRID) [PMID 28514442, 33961781]; TUBB (BioGRID) [PMID 33961781]; TUBB1 (BioGRID) [PMID 33961781]; TUBB3 (BioGRID) [PMID 33961781]; TUBB4A (BioGRID) [PMID 33961781]; TUBB8 (IntAct/BioGRID) [PMID 26186194, 28514442, 33961781]; UGDH (IntAct/BioGRID) [PMID 26186194, 28514442, 33961781]; UGGT2 (BioGRID) [PMID 33961781]; WDR73 (BioGRID) [PMID 26186194]; YME1L1 (BioGRID) [PMID 33961781]; ZNF195 (BioGRID) [PMID 33961781]; ZNF507 (BioGRID) [PMID 26186194].